GO0035749 myelin sheath adaxonal region
Rattus norvegicus, miEAA, miRWalk GO mature

microRNAs (3):
- rno-miR-132-3p
- rno-miR-21-5p
- rno-miR-494-3p
